# glucocorticoid deficiency 2

Organism: Homo sapiens
Source: Rat Genome Database disease ontology annotations
Evidence codes: EXP inferred from experiment; IAGP association of genotype and phenotype; ISS sequence or structural similarity

A familial glucocorticoid deficiency that has material basis in homozygous mutation in the MRAP gene, encoding melanocortin-2 receptor accessory protein, on chromosome 21q22.

Genes annotated directly (1):
- MRAP (melanocortin 2 receptor accessory protein): EXP from CTD; IAGP from ClinVar; IAGP from OMIM; 3 more

Identifier: DOID:0061242
Synonyms: familial glucocorticoid deficiency 2; FGD2; GCCD2; MRAP-related condition
Parent terms: is a autosomal recessive disease; is a familial glucocorticoid deficiency; is a Adrenal Insufficiency
